Organism: Homo sapiens
Source: KEA3, Cheng.KSIN library
Content: kinase-substrate interactions compiled by Cheng and colleagues

Substrates (75):
STAT3, YWHAB, EIF4ENIF1, MUC1, STAT1, G6PD, NPM1, PTPRA, CSRP3, HVCN1, TWIST1, PLD2, PPP1R14B, LCP1, TSC22D4, TBL1XR1, PEBP1, RPS3, SMPD1, TP53, CHN2, CAMKK1, C5AR1, NCF1, SMPX,
KRT8, UBE2B, NR2F6, EP300, KCNJ4, PLSCR3, PRKAR1A, BEST1, PPP1R14A, PTPN22, ERF, HNRNPK, CDK9, FLI1, HLCS, TRPV4, IRS1, RPS6, WWTR1, CXCR4, H3C1, SHC1, DAP3, HCLS1, MET,
ELAVL1, GSK3B, NEUROD1, CHAT, DNM1L, CYBA, ARID3A, ITGB2, SRC, LRRFIP1, TP73, RPS6KB2, SRXN1, ENOX2, IL6ST, BAG3, HDAC5, DAB2, PA2G4, RASGRP3, EIF4A3, TNNI3, GSK3A, PRKD1, ADAM17

Kinase: PRKCD (protein kinase C delta)
